Phenotype: abnormal cardiac outflow tract development
Species: Mus musculus
Database: Mouse Genome Informatics, Mammalian Phenotype annotations of single-gene genotypes
Description: anomaly in the development of the common arterial trunk that forms the aorta and pulmonary artery and the ventricular outflow regions
Identifier: MP:0006126
Synonyms: abnormal fetal outflow tract morphology; abnormal foetal outflow tract morphology; abnormal outflow tract development
Parent terms: is a abnormal cardiovascular development
Child terms with annotated genes: abnormal truncus arteriosus septation (105); abnormal conotruncal ridge morphology (17); absent cardiac outflow tract (4)

Genes whose perturbation gives this phenotype (56):
- Ackr3 (atypical chemokine receptor 3): Ackr3<tm1.1Fma>/Ackr3<tm1.1Fma> PMID:17804806
- Acvr2b (activin receptor IIB): Acvr2b<tm1Enl>/Acvr2b<tm1Enl> PMID:9242489
- Adam19 (ADAM metallopeptidase domain 19): Adam19<Gt(Betageo)1Bbl>/Adam19<Gt(Betageo)1Bbl> PMID:14673146
- Adgrl2 (adhesion G protein-coupled receptor L2): Adgrl2<tm1b(EUCOMM)Hmgu>/Adgrl2<tm1b(EUCOMM)Hmgu> PMID:31206334
- Atmin (ATM interactor): Atmin<gpg6>/Atmin<gpg6> PMID:25294941
- Cdh5 (cadherin 5): Cdh5<tm1.1Pec>/Cdh5<tm1.1Pec> PMID:10428027; Cdh5<tm1Pec>/Cdh5<tm1Pec> PMID:10428027; Cdh5<tm2Pec>/Cdh5<tm2Pec> PMID:10428027
- Cert1 (ceramide transporter 1): Cert1<Gt(RRF047)Byg>/Cert1<Gt(RRF047)Byg> PMID:19139267
- Cfl1 (cofilin 1, non-muscle): Cfl1<tm1.2Wit>/Cfl1<tm1.2Wit> PMID:23406901; Cfl1<c5>/Cfl1<c5> PMID:23406901
- Chd7 (chromodomain helicase DNA binding protein 7): Chd7<Gt(RRR136)Byg>/Chd7<+> PMID:19855134; Chd7<Gt(XK403)Byg>/Chd7<+> PMID:19855134
- Cited2 (Cbp/p300-interacting transactivator, with Glu/Asp-rich carboxy-terminal domain, 2): Cited2<tm1Bha>/Cited2<tm1Bha> PMID:15615595
- Dynll1 (dynein light chain LC8-type 1): Dynll1<Gt(EUCE0287d04)Hmgu>/Dynll1<Gt(EUCE0287d04)Hmgu> PMID:25294941
- Efna1 (ephrin A1): Efna1<tm1Jinc>/Efna1<tm1Jinc> PMID:20960543
- Elp1 (elongator complex protein 1): Elp1<tm1Id>/Elp1<tm1Id> PMID:22046433; Elp1<tm1.1Id>/Elp1<tm1.1Id> PMID:22046433
- Eng (endoglin): Eng<tm1Hma>/Eng<tm1Hma> PMID:10625534
- Ets1 (Ets proto-oncogene 1, transcription factor): Ets1<tm2Jml>/Ets1<tm2Jml> PMID:35899771
- Fgf15 (fibroblast growth factor 15): Fgf15<tm1Sms>/Fgf15<tm1Sms> PMID:15789410
- Flna (filamin, alpha): Flna<Dilp2>/Y PMID:16825286; Flna<tm1.2Caw>/Y PMID:17172441
- Fn1 (fibronectin 1): Fn1<tm4Hyn>/Fn1<tm4Hyn> PMID:17706958
- Foxh1 (forkhead box H1): Foxh1<tm1Jlw>/Foxh1<tm1Jlw> PMID:15363409
- Foxj1 (forkhead box J1): Foxj1<tm1.1(cre/ERT2/GFP)Htg>/Foxj1<tm1.1(cre/ERT2/GFP)Htg> PMID:37158461
- Fuz (fuzzy planar cell polarity protein): Fuz<Gt(OSTGST001398)Lex>/Fuz<Gt(OSTGST001398)Lex> PMID:19767740
- Gata3 (GATA binding protein 3): Gata3<tm1Gsv>/Gata3<tm1Gsv> PMID:18955134
- Gja1 (gap junction protein, alpha 1): Gja1<tm1Kdr>/Gja1<tm1Kdr> PMID:7892609; Gja1<tm1.1Gfi>/Gja1<tm1.1Gfi> PMID:16624854
- Hand1 (heart and neural crest derivatives expressed 1): Hand1<tm2(Hand1)Abfi>/Hand1<tm2(Hand1)Abfi> PMID:20737509; Hand1<tm2.1(Hand1)Abfi>/Hand1<tm2.1(Hand1)Abfi> PMID:20737509
- Hand2 (heart and neural crest derivatives expressed 2): Hand2<tm1Dsr>/Hand2<tm1Dsr> PMID:9171826; Hand2<tm2Eno>/Hand2<tm2Eno> PMID:19211672
- Has2 (hyaluronan synthase 2): Has2<tm1Jam>/Has2<tm1Jam> PMID:10930438
- Hif1a (hypoxia inducible factor 1, alpha subunit): Hif1a<tm1Jhu>/Hif1a<tm1Jhu> PMID:9436976
- Hoxa1 (homeobox A1): Hoxa1<tm3.1Mrc>/Hoxa1<tm3.1Mrc> PMID:21940751
- Hspg2 (perlecan (heparan sulfate proteoglycan 2)): Hspg2<tm1Ref>/Hspg2<tm1Ref> PMID:12142349
- Ift172 (intraflagellar transport 172): Ift172<tm1Lmgd>/Ift172<tm1Lmgd> PMID:18930042
- Kcnh2 (potassium voltage-gated channel, subfamily H (eag-related), member 2): Kcnh2<tm1.1Hjd>/Kcnh2<tm1.1Hjd> PMID:18948620
- Lefty1 (left right determination factor 1): Lefty1<tm1Hmd>/Lefty1<tm1Hmd> PMID:9708731
- Megf8 (multiple EGF-like-domains 8): Megf8<hlb611>/Megf8<hlb611> PMID:19218456; Megf8<tm1.1Ddg>/Megf8<tm1.1Ddg> PMID:24052814; Megf8<Gt(G037A09)Wrst>/Megf8<Gt(G037A09)Wrst> PMID:24052814
- Mrtfa (myocardin related transcription factor A): Mrtfa<tm1Swm>/Mrtfa<tm1Swm> PMID:16847333
- Mrtfb (myocardin related transcription factor B): Mrtfb<tm1.1Msp>/Mrtfb<tm1.1Msp> PMID:22899851
- Myh10 (myosin, heavy polypeptide 10, non-muscle): Myh10<tm3.1Rsad>/Myh10<tm3.1Rsad> PMID:24825879; Myh10<tm2Rsad>/Myh10<tm2Rsad> PMID:24825879; Myh10<tm6(Myh9/GFP)Rsad>/Myh10<tm6(Myh9/GFP)Rsad> PMID:24825879
- Myl7 (myosin, light polypeptide 7, regulatory): Myl7<tm1(cre)Krc>/Myl7<tm1(cre)Krc> PMID:14573518
- Nfatc1 (nuclear factor of activated T cells, cytoplasmic, calcineurin dependent 1): Nfatc1<tm1Mak>/Nfatc1<tm1Mak> PMID:9515963; Nfatc1<tm1Glm>/Nfatc1<tm1Glm> PMID:21597012
- Nkx2-5 (NK2 homeobox 5): Nkx2-5<tm1Siz>/Nkx2-5<tm1Siz> PMID:10021345; Nkx2-5<tm1Wehi>/Nkx2-5<tm1Wehi> PMID:7628699; Nkx2-5<tm2Siz>/Nkx2-5<tm2Siz> PMID:15085192
- Ntrk3 (neurotrophic tyrosine kinase, receptor, type 3): Ntrk3<tm1Par>/Ntrk3<tm1Par> PMID:9405689
- Patz1 (POZ (BTB) and AT hook containing zinc finger 1): Patz1<tm1Pchi>/Patz1<tm1Pchi> PMID:22886576
- Pax3 (paired box 3): Pax3<tm2Joe>/Pax3<tm2Joe> PMID:20045680
- Phc1 (polyhomeotic 1): Phc1<tm1Os>/Phc1<tm1Os> PMID:12122109
- Pitx2 (paired-like homeodomain transcription factor 2): Pitx2<tm1Hmd>/Pitx2<tm1Hmd> PMID:17994097
- Pnn (pinin): Pnn<tm1Sps>/Pnn<tm1Sps> PMID:17654715
- Por (cytochrome p450 oxidoreductase): Por<tm1Cbk>/Por<tm1Cbk> PMID:11742006
- Rdh10 (retinol dehydrogenase 10 (all-trans)): Rdh10<trex>/Rdh10<trex> PMID:21305688
- Sec24b (SEC24 homolog B, COPII coat complex component): Sec24b<krb>/Sec24b<krb> PMID:20215345
- Shroom3 (shroom family member 3): Shroom3<Gt(ROSA53)Sor>/Shroom3<Gt(ROSA53)Sor> PMID:32511952
- Sinhcaf (SIN3-HDAC complex associated factor): Sinhcaf<tm1.2Hmd>/Sinhcaf<tm1.2Hmd> PMID:30070635
- Six1 (sine oculis-related homeobox 1): Six1<tm1Mair>/Six1<tm1Mair> PMID:21364285
- Tbx1 (T-box 1): Tbx1<tm1Bem>/Tbx1<+> PMID:15190012; Tbx1<tm1Bld>/Tbx1<+> PMID:34050709
- Tbx20 (T-box 20): Tbx20<em1Ona>/Tbx20<em1Ona> PMID:32035085
- Tdg (thymine DNA glycosylase): Tdg<tm1.1Abc>/Tdg<tm1.1Abc> PMID:21722948
- Tgfb2 (transforming growth factor, beta 2): Tgfb2<tm1Doe>/Tgfb2<tm1Doe> PMID:11390347
- Wdpcp (WD repeat containing planar cell polarity effector): Wdpcp<tm1.1Clo>/Wdpcp<tm1.1Clo> PMID:24302887

Further genes annotated to more specific terms (98):
- Aldh1a2 (aldehyde dehydrogenase family 1, subfamily A2)
- Apela (apelin receptor early endogenous ligand)
- Arpc5 (actin related protein 2/3 complex, subunit 5)
- Ate1 (arginyltransferase 1)
- b2b1060Clo
- b2b1625Clo
- b2b1854Clo
- b2b1879Clo
- b2b1941Clo
- b2b2140Clo
- b2b243.1Clo
- b2b243Clo
- b2b2736.2Clo
- b2b2736Clo
- b2b2966Clo
- b2b3077Clo
- b2b3260Clo
- b2b540Clo
- b2b954Clo
- Bmp10 (bone morphogenetic protein 10)
- Bmpr2 (bone morphogenetic protein receptor type 2)
- Brd2 (bromodomain containing 2)
- Carm1 (coactivator-associated arginine methyltransferase 1)
- Cc2d2a (coiled-coil and C2 domain containing 2A)
- Ccp110 (centriolar coiled coil protein 110)
- Cfc1 (cryptic, EGF-CFC family member 1)
- Chrd (chordin)
- Chtop (chromatin target of PRMT1)
- Cplane1 (ciliogenesis and planar polarity effector 1)
- Cplane2 (ciliogenesis and planar polarity effector 2)
- Dhx35 (DEAH-box helicase 35)
- Dock1 (dedicator of cytokinesis 1)
- Dvl2 (dishevelled segment polarity protein 2)
- Dvl3 (dishevelled segment polarity protein 3)
- Ece1 (endothelin converting enzyme 1)
- Ednra (endothelin receptor type A)
- Fbln1 (fibulin 1)
- Fgf8 (fibroblast growth factor 8)
- Fgfr2 (fibroblast growth factor receptor 2)
- Foxp1 (forkhead box P1)
- Gata4 (GATA binding protein 4)
- Gng5 (G protein subunit gamma 5)
- gpg1
- gpg2
- gpg3
- gpg4
- gpg5
- Hhex (hematopoietically expressed homeobox)
- hlb549
- Hoxa3 (homeobox A3)
- Ift140 (intraflagellar transport 140)
- Ift88 (intraflagellar transport 88)
- Isl1 (ISL1 transcription factor, LIM/homeodomain)
- Jun (Jun proto-oncogene, AP-1 transcription factor subunit)
- Lama5 (laminin, alpha 5)
- Lrp2 (low density lipoprotein receptor-related protein 2)
- Ltbp1 (latent transforming growth factor beta binding protein 1)
- Map2k5 (mitogen-activated protein kinase kinase 5)
- Mecom (MDS1 and EVI1 complex locus)
- Meis2 (Meis homeobox 2)
- Morc2a (microrchidia 2A)
- Mosmo (modulator of smoothened)
- Ndst1 (N-deacetylase/N-sulfotransferase (heparan glucosaminyl) 1)
- Nf1 (neurofibromin 1)
- Nrp1 (neuropilin 1)
- Ntf3 (neurotrophin 3)
- Nxn (nucleoredoxin)
- Parva (parvin, alpha)
- Pbx1 (pre B cell leukemia homeobox 1)
- Pcsk5 (proprotein convertase subtilisin/kexin type 5)
- Pcsk6 (proprotein convertase subtilisin/kexin type 6)
- Pierce1 (piercer of microtubule wall 1)
- Pkd1 (polycystin 1, transient receptor potential channel interacting)
- Plxnd1 (plexin D1)
- Psph (phosphoserine phosphatase)
- Ptcra (pre T cell antigen receptor alpha)
- Qsox1 (quiescin Q6 sulfhydryl oxidase 1)
- Rxra (retinoid X receptor alpha)
- Sema3c (sema domain, immunoglobulin domain (Ig), short basic domain, secreted, (semaphorin) 3C)
- Setd5 (SET domain containing 5)
- Sh3pxd2a (SH3 and PX domains 2A)
- Smad6 (SMAD family member 6)
- Snx17 (sorting nexin 17)
- Sox11 (SRY (sex determining region Y)-box 11)
- Sox4 (SRY (sex determining region Y)-box 4)
- Ssr1 (signal sequence receptor, alpha)
- Ssr2 (signal sequence receptor, beta)
- Tab1 (TGF-beta activated kinase 1/MAP3K7 binding protein 1)
- Tbc1d32 (TBC1 domain family, member 32)
- Tbx2 (T-box 2)
- Tcf7l2 (transcription factor 7 like 2, T cell specific, HMG box)
- Tfap2a (transcription factor AP-2, alpha)
- Tgfbr3 (transforming growth factor, beta receptor III)
- Tll1 (tolloid-like)
- Vangl2 (VANGL planar cell polarity 2)
- Vcan (versican)
- Vegfa (vascular endothelial growth factor A)
- Wnt5a (WNT family member 5A)
